Disease: Unifocal Langerhans cell histiocytosis
Species: Homo sapiens
Database: Orphanet rare diseases and associated genes
Identifier: ORPHA:687730
Parent terms: is a Langerhans cell histiocytosis

Associated genes (1):
- BRAF (B-Raf proto-oncogene, serine/threonine kinase): disease-causing somatic mutation(s), PMID:22996177
